# uterine natural killer cell, uterus

Organism: Homo sapiens
Source: Human Reference Atlas ASCT+B tables
Organ: uterus
References: https://doi.org/10.1101/2021.01.02.425073

Gene markers (4):
- CCL5 (C-C motif chemokine ligand 5)
- CD69 (CD69 molecule)
- HMGB2 (high mobility group box 2)
- NCAM1 (neural cell adhesion molecule 1)

Located in: stratum basalis
